# MPHOSPH9

Organism: Homo sapiens
Source: miEAA, NPInter mature

microRNAs (127):
- hsa-miR-19a-3p
- hsa-miR-519a-3p
- hsa-miR-30a-3p
- hsa-miR-30e-3p
- hsa-miR-888-3p
- hsa-miR-195-3p
- hsa-miR-30b-3p
- hsa-miR-3158-3p
- hsa-miR-152-3p
- hsa-miR-1324
- hsa-miR-212-3p
- hsa-miR-323a-3p
- hsa-miR-4282
- hsa-miR-4676-3p
- hsa-miR-670-5p
- hsa-miR-3163
- hsa-miR-548a-3p
- hsa-miR-495-3p
- hsa-miR-589-3p
- hsa-miR-1226-3p
- hsa-miR-520d-3p
- hsa-miR-553
- hsa-miR-518a-3p
- hsa-miR-633
- hsa-miR-656-3p
- hsa-miR-30d-3p
- hsa-miR-135a-5p
- hsa-miR-130b-3p
- hsa-miR-33a-3p
- hsa-miR-513c-5p
- hsa-miR-134-5p
- hsa-miR-548e-3p
- hsa-miR-301a-3p
- hsa-miR-132-3p
- hsa-miR-3118
- hsa-miR-527
- hsa-miR-448
- hsa-miR-1288-3p
- hsa-miR-135b-3p
- hsa-miR-9-3p
- hsa-miR-1282
- hsa-miR-101-3p
- hsa-miR-569
- hsa-miR-590-3p
- hsa-miR-373-3p
- hsa-miR-452-3p
- hsa-miR-548g-3p
- hsa-miR-433-3p
- hsa-miR-4295
- hsa-miR-3065-3p
- hsa-miR-23b-3p
- hsa-miR-20a-3p
- hsa-miR-892c-3p
- hsa-miR-1283
- hsa-miR-219a-1-3p
- hsa-miR-548f-3p
- hsa-miR-606
- hsa-miR-153-3p
- hsa-miR-221-3p
- hsa-miR-23c
- hsa-miR-548c-3p
- hsa-miR-1323
- hsa-miR-32-3p
- hsa-miR-493-3p
- hsa-miR-548o-3p
- hsa-miR-647
- hsa-miR-502-5p
- hsa-miR-30c-1-3p
- hsa-miR-130a-3p
- hsa-miR-3188
- hsa-miR-508-3p
- hsa-miR-148a-3p
- hsa-miR-27a-3p
- hsa-miR-4256
- hsa-miR-501-3p
- hsa-miR-217-5p
- hsa-miR-616-3p
- hsa-miR-944
- hsa-miR-770-5p
- hsa-miR-513a-3p
- hsa-miR-154-3p
- hsa-miR-187-3p
- hsa-miR-548x-3p
- hsa-miR-548v
- hsa-miR-16-2-3p
- hsa-miR-454-3p
- hsa-miR-3666
- hsa-miR-3136-5p
- hsa-miR-7-1-3p
- hsa-miR-15b-5p
- hsa-miR-34a-3p
- hsa-miR-548t-5p
- hsa-miR-3121-3p
- hsa-miR-1267
- hsa-miR-371a-3p
- hsa-miR-7-2-3p
- hsa-miR-519b-3p
- hsa-miR-21-3p
- hsa-miR-222-3p
- hsa-miR-509-3-5p
- hsa-miR-129-2-3p
- hsa-miR-532-3p
- hsa-miR-301b-3p
- hsa-miR-570-3p
- hsa-miR-144-3p
- hsa-miR-449a
- hsa-miR-449b-3p
- hsa-miR-514b-3p
- hsa-miR-3166
- hsa-miR-135b-5p
- hsa-miR-943
- hsa-miR-1537-3p
- hsa-miR-34c-5p
- hsa-miR-509-3p
- hsa-miR-19b-1-5p
- hsa-miR-129-5p
- hsa-miR-1208
- hsa-miR-23a-3p
- hsa-miR-342-3p
- hsa-miR-654-3p
- hsa-miR-519c-3p
- hsa-miR-345-5p
- hsa-miR-148b-3p
- hsa-miR-664a-3p
- hsa-miR-1284
- hsa-miR-524-3p
- hsa-miR-340-3p
